L-homoserine biosynthetic process
Schizosaccharomyces pombe, Gene Ontology annotations

The chemical reactions and pathways resulting in the formation of homoserine, alpha-amino-gamma-hydroxybutyric acid.

Identifier: GO:0009090
Synonyms: homoserine anabolism; homoserine biosynthesis; homoserine formation; homoserine synthesis
Parent terms: is a amino acid biosynthetic process; is a L-homoserine metabolic process; is a non-proteinogenic amino acid biosynthetic process
Aspect: biological process
Evidence codes: IBA biological aspect of ancestor; IEA electronic annotation; ISO sequence orthology; ISS sequence or structural similarity

Genes annotated directly (3):
- hom6 (homoserine dehydrogenase): involved in, IBA
- hom3 (aspartate kinase): involved in, ISS; IBA; IEA
- hom2 (aspartate semialdehyde dehydrogenase): involved in, ISO; IBA
